DNASE1L1 (Homo sapiens): relations recorded in curated interaction databases

DNASE1L1 interacts with ABHD12 (BioGRID) [PMID 33961781]; ADAM17 (BioGRID) [PMID 33961781]; ADAMTS14 (BioGRID) [PMID 33961781]; ADAMTS7 (BioGRID) [PMID 33961781]; ADGRF1 (BioGRID) [PMID 33961781]; ANKRD46 (BioGRID) [PMID 33961781]; ART5 (BioGRID) [PMID 33961781]; ATF2 (BIND) [PMID 15546613]; ATRN (BioGRID) [PMID 33961781]; B3GNT2 (BioGRID) [PMID 33961781]; B4GALT3 (BioGRID) [PMID 33961781]; B4GALT4 (BioGRID) [PMID 33961781]; BANP (BioGRID) [PMID 33961781]; BDNF (IntAct/BioGRID) [PMID 32814053, 33961781]; BMP1 (BioGRID) [PMID 33961781]; CACNA2D2 (BioGRID) [PMID 33961781]; CALR (IntAct) [PMID 32814053]; CD109 (BioGRID) [PMID 33961781]; CDH1 (IntAct) [PMID 32814053]; CDK5R1 (IntAct) [PMID 32814053]; CEMIP (BioGRID) [PMID 33961781]; CEMIP2 (BioGRID) [PMID 33961781]; CHPF2 (BioGRID) [PMID 33961781]; CHRD (BioGRID) [PMID 33961781]; CHST14 (BioGRID) [PMID 33961781].
DNASE1L1 interacts with CLPTM1L (BioGRID) [PMID 33961781]; CLSTN1 (BioGRID) [PMID 33961781]; CNTNAP3 (BioGRID) [PMID 33961781]; COL6A2 (BioGRID) [PMID 33961781]; CRELD2 (BioGRID) [PMID 33961781]; CRLF1 (BioGRID) [PMID 33961781]; CSPG4 (BioGRID) [PMID 33961781]; CTCF (BIND) [PMID 15669143]; DGCR2 (BioGRID) [PMID 33961781]; DLST (IntAct) [PMID 32814053]; E2F1 (BIND) [PMID 11799066, 11799067]; E2F2 (BIND) [PMID 11799066]; E2F3 (BIND) [PMID 11799066]; E2F4 (BIND) [PMID 11799066, 11799067, 15525513, 15782160]; EDEM2 (BioGRID) [PMID 33961781]; ESR1 (IntAct/BioGRID) [PMID 31527615]; ESR2 (BioGRID) [PMID 29509190]; FGFR3 (BioGRID) [PMID 33961781]; FGFR4 (BioGRID) [PMID 33961781]; FOXRED2 (BioGRID) [PMID 33961781]; FUT11 (BioGRID) [PMID 33961781]; GALNT18 (BioGRID) [PMID 33961781]; GANAB (BioGRID) [PMID 33961781]; GFAP (IntAct/BioGRID) [PMID 26186194, 28514442]; GLB1L (BioGRID) [PMID 33961781].
DNASE1L1 interacts with GPC3 (BioGRID) [PMID 33961781]; GPR107 (BioGRID) [PMID 33961781]; GRN (IntAct) [PMID 32814053]; H3-3A (BIND) [PMID 15669143]; H3-3B (BIND) [PMID 15669143]; HLA-A (BioGRID) [PMID 33961781]; HLA-C (BioGRID) [PMID 33961781]; HLA-DQB1 (BioGRID) [PMID 33961781]; HLA-F (BioGRID) [PMID 33961781]; HSP90B1 (BioGRID) [PMID 33961781]; HSPA5 (IntAct/BioGRID) [PMID 30021884, 33961781]; HYAL2 (BioGRID) [PMID 33961781]; ICAM1 (BioGRID) [PMID 33961781]; ICAM5 (BioGRID) [PMID 33961781]; IDUA (BioGRID) [PMID 33961781]; IGF1R (BioGRID) [PMID 33961781]; IL17RA (BioGRID) [PMID 33961781]; INSR (BioGRID) [PMID 33961781]; ITGA2 (BioGRID) [PMID 33961781]; ITGA7 (BioGRID) [PMID 33961781]; JUN (BIND) [PMID 15546613]; KIF14 (BioGRID) [PMID 31586073]; LAMA5 (BioGRID) [PMID 33961781]; LAMB2 (BioGRID) [PMID 33961781]; LRIG2 (BioGRID) [PMID 33961781].
DNASE1L1 interacts with LRRC15 (BioGRID) [PMID 26186194]; MAN2A2 (BioGRID) [PMID 33961781]; MAN2B2 (BioGRID) [PMID 33961781]; MEGF8 (BioGRID) [PMID 33961781]; MESD (BioGRID) [PMID 33961781]; METRN (BioGRID) [PMID 33961781]; METRNL (BioGRID) [PMID 33961781]; MICA (BioGRID) [PMID 33961781]; MR1 (BioGRID) [PMID 33961781]; MSLN (BioGRID) [PMID 33961781]; NDUFAF7 (BioGRID) [PMID 33961781]; NEK7 (IntAct) [PMID 32814053]; NLGN2 (BioGRID) [PMID 33961781]; OLFM2 (BioGRID) [PMID 33961781]; OS9 (BioGRID) [PMID 33961781]; PCSK9 (BioGRID) [PMID 33961781]; PDIA4 (BioGRID) [PMID 33961781]; PECAM1 (IntAct) [PMID 32814053]; PGAM2 (BioGRID) [PMID 33961781]; PLAU (BioGRID) [PMID 33961781]; PLXNA1 (BioGRID) [PMID 33961781]; PLXNA3 (BioGRID) [PMID 33961781]; PLXNB2 (BioGRID) [PMID 33961781]; PLXND1 (BioGRID) [PMID 33961781]; POGLUT2 (BioGRID) [PMID 33961781].
DNASE1L1 interacts with POLR2A (BIND) [PMID 15899964]; POMGNT1 (BioGRID) [PMID 33961781]; POMGNT2 (BioGRID) [PMID 33961781]; PPOX (BioGRID) [PMID 33961781]; PTPRK (BioGRID) [PMID 33961781]; QSOX1 (BioGRID) [PMID 33961781]; RBL1 (BIND) [PMID 11799066]; RBL2 (BIND) [PMID 11799066, 15525513]; RGL3 (BioGRID) [PMID 33961781]; RIGI (BioGRID) [PMID 32513696]; RPL23 (BioGRID) [PMID 33961781]; RPS4Y2 (BioGRID) [PMID 33961781]; RPS6KA3 (BioGRID) [PMID 33961781]; SEC11A (BioGRID) [PMID 33961781]; SEC11C (BioGRID) [PMID 33961781]; SEL1L (BioGRID) [PMID 33961781]; SEMA3B (BioGRID) [PMID 33961781]; SEMA4G (BioGRID) [PMID 33961781]; SEMA6B (BioGRID) [PMID 33961781]; SENP5 (BioGRID) [PMID 33961781]; SERPINH1 (IntAct) [PMID 32814053]; SIL1 (BioGRID) [PMID 33961781]; SLCO1A2 (BioGRID) [PMID 33961781]; SPCS1 (IntAct/BioGRID) [PMID 26186194, 28514442]; SPCS2 (IntAct/BioGRID) [PMID 26186194, 28514442, 33961781].
DNASE1L1 interacts with ST14 (BioGRID) [PMID 33961781]; ST8SIA4 (IntAct/BioGRID) [PMID 28514442, 33961781]; SUN2 (BioGRID) [PMID 33961781]; TAF1 (BIND) [PMID 15899964]; TAF5L (BioGRID) [PMID 33961781]; TGFBR2 (IntAct) [PMID 32814053]; TGOLN2 (BioGRID) [PMID 35696571]; THSD4 (BioGRID) [PMID 33961781]; TMEM131 (BioGRID) [PMID 33961781]; TMEM132A (BioGRID) [PMID 33961781]; TOR1B (BioGRID) [PMID 33961781]; TRIM54 (IntAct/BioGRID) [PMID 31391242]; TRIM67 (BioGRID) [PMID 36215168]; TTC13 (BioGRID) [PMID 33961781]; TTC17 (BioGRID) [PMID 33961781]; UGGT2 (BioGRID) [PMID 33961781]; WFS1 (IntAct) [PMID 32814053]; ZBTB18 (IntAct) [PMID 35800763].